# il21

Organism: Homo sapiens
Source: Harmonizome dataset GeneRIF Biological Term Annotations
Set type: biological term
Association: gene-biological term associations from literature-supported statements describing functions of genes
Measurement: association by literature curation

Interacting selectively and non-covalently with the interleukin-21 receptor. (Gene Ontology, GO_0001531)

Genes (53):
TGFB1 ICAM1 IL23A GZMB SHC1 IL2RA IL13 TNFSF13B CCL20 IGF1 JAK3 ETS1 IL17A IL17F IL23R ICOS IL21R BLTP1 TNFSF10 ALK MAPK3 IL10 IFNG PTPN22 IL2RG
IL6 CSF3 FCGR3B IL27 IL1B CD4 CD38 IL4 MAPK1 STAT1 IL21 STAT3 IL12B STAT5A IL7 IL20 IL2 CXCL13 BCL2L11 SYK IL22 CD40LG IL18 IL15 STAT5B
TLR3 PRDM1 ADAD1
